# chromatin looping

Organism: Candida albicans SC5314
Source: Gene Ontology annotations
Aspect: biological process
Evidence codes: IEA electronic annotation

A chromatin organization process that starts with the loading of an extrusion motor (by an SMC family complex) onto the chromatin, followed by chromatin extrusion that stops at loop anchoring sites on the chromosome.

Genes annotated directly (3):
- CAALFM_C407220CA (cohesin-loading factor complex subunit): acts upstream of or within, IEA
- SMC3 (cohesin subunit): acts upstream of or within, IEA
- SMC1 (cohesin subunit): acts upstream of or within, IEA

Identifier: GO:0140588
Synonyms: chromatin loop assembly; DNA loop extrusion
Parent terms: is a chromatin organization
